Organism: Homo sapiens
Source: miEAA, miRTarBase mature

microRNAs (4):
hsa-let-7b-5p hsa-miR-124-3p hsa-miR-335-5p hsa-miR-372-3p

microRNA set: CCNA1
